Organism: Homo sapiens
Source: ChEA3, Enrichr query co-occurrence library
Content: the 300 genes that most often appear with the factor in gene lists submitted for enrichment analysis

Co-occurring genes (298):
DDR2 IGFBP5 NTRK2 CXCL10 DLEC1 PXDN NFIB NCOA3 EBF1 TGFBR3 NFIA SULF2 EGR1 RBMS3 LRIG1 RORA SULF1 DCN MEIS2 SLIT1 MAF VCAN PTP4A3 RUNX1T1 COL1A1
COL5A1 ZFHX3 COL3A1 COL14A1 SEMA5A KIF26B ZBTB20 SEMA6D CXCL12 NCALD ANK3 PDGFRA MYLK PLPP3 FLRT2 FN1 PRKCSH FAT4 FBN1 AUTS2 ZBTB16 BHLHE40 AURKB NRP1 DCLK1
PCDH7 AKAP12 LPAR1 FOS CYP1B1 HHAT PCDH18 COL1A2 COL5A2 SETBP1 TNS1 TXNIP NAV2 NR2F2 MAFB SLIT2 CADPS2 TIMP3 PLXDC2 SVEP1 IGFBP4 IGF1 PDZD2 ROBO2 DPYSL2
ZEB2 ROBO1 TCF7L2 CDH13 PIK3R1 GSN DUSP6 GAS7 SFRP1 ARID5B EPAS1 THBS1 HMCN1 KLF4 TENM4 COL12A1 FGFR1 KCNMA1 PCDHB16 TGFBI LIFR EGFR ENPP2 KIT DPYSL3
LDB2 CFH HOOK1 CADM1 EFNA5 GUCY1A1 TGFBR2 CACNA1A EMP1 NCAM1 MATN2 SERPINB8 COL4A1 COL6A3 CDH11 MEF2C SERPINF1 ADAM12 AFF3 SGK1 PTPRD SYNE1 CHD6 ADAMTS1 ADGRL2
ABCA1 MEST POSTN FMO4 MYCBP2 NELL2 SERPINE2 PBX1 MAST4 CDH2 DMD ANK2 TRPS1 LGALS12 PID1 CACHD1 LAMA2 PDE4D PMEPA1 COL15A1 ELMO1 NR4A2 LHFPL6 LSAMP PTPRM
PROX1 SORBS2 SMIM29 ARL4C SPON1 MEIS1 MLF2 PDGFD LTBP1 DST TNC KIAA1217 BACH2 TSHZ3 CCND2 CELSR1 FBXO32 TENM2 CAV1 GPC6 PCSK5 MGP EPHA4 TINAGL1 PRSS23
ID3 PRKCA GAS1 ALCAM EBF3 ITM2C RELN ETS1 PCDH9 MAP1B PLXNC1 EFEMP1 CDH19 CELF2 TSPAN18 ALDH1A1 SPARCL1 SOX5 CALD1 SPRY1 PARM1 CNTNAP2 NTM ZFP36L1 ATP2B4
SFRP2 ARHGAP24 ANXA1 CGNL1 HEY1 COL6A1 SYNPO TGFB2 PTN MRTFA TOX COL18A1 IGFBP3 NPRL3 KLF9 LIMCH1 THSD7A COL4A2 OSER1 CCDC80 ABLIM1 CAVIN2 CCN1 SOX6 LAMA4
LPP SVIL LEF1 ANK1 CREB5 KCTD12 ACTA2 MECOM GPC3 LRRN3 ATXN1 SELENOP SORL1 NREP FOXP1 MME CPE ESRRG CXXC1 CLU ADGRL3 EPHA3 ADAMTS5 SLCO3A1 SESN3
PDE7B NBEA SATB1 C1D EGR2 HOOK2 PDK4 PLPPR3 CACNA2D1 NFIX EDNRB MMP2 SOX9 AHNAK ID2 ADAMTS9 SDK1 DUSP12 CD44 MPP2 THBS2 CCN2 IL1R1 PLXNA2 PLEKHG1
PROS1 BICC1 JUN SEMA3C ZFHX4 COL6A2 ABI3BP PSD3 LOXL2 SLC4A4 IGFBP7 PDZRN3 NIBAN1 RUNX1 CRISPLD2 TNS3 PRKG1 SORBS1 SPARC PRRX1 FGFR2 GHR NR3C1

Transcription factor: TSHZ2 (teashirt zinc finger homeobox 2)
